Organism: Homo sapiens
Source: miEAA, miRTarBase mature

microRNAs (1):
- hsa-miR-423-3p

microRNA set: LYPD1
